Erythrocyte Indices
Homo sapiens, Harmonizome dataset dbGAP Gene-Trait Associations

ERYTHROCYTE size and HEMOGLOBIN content or concentration, usually derived from ERYTHROCYTE COUNT; BLOOD hemoglobin concentration; and HEMATOCRIT. The indices include the mean corpuscular volume (MCV), the mean corpuscular hemoglobin (MCH), and the mean corpuscular hemoglobin concentration (MCHC). (Experimental Factor Ontology, EFO_0004306)

Set type: trait
Association: gene-trait associations curated from genetic association studies
Measurement: genetic association by data aggregation from genome-wide association and other genetic association studies

Genes (51):
- HFE (homeostatic iron regulator)
- TMPRSS6 (transmembrane serine protease 6)
- CCND3 (cyclin D3)
- RCL1 (RNA terminal phosphate cyclase like 1)
- GALNTL6 (polypeptide N-acetylgalactosaminyltransferase like 6)
- CIMAP1B (ciliary microtubule associated protein 1B)
- ZNF286B (zinc finger protein 286B (pseudogene))
- PRKAG2 (protein kinase AMP-activated non-catalytic subunit gamma 2)
- TFRC (transferrin receptor)
- IKZF1 (IKAROS family zinc finger 1)
- PRKCE (protein kinase C epsilon)
- FAM234A (family with sequence similarity 234 member A)
- GCDH (glutaryl-CoA dehydrogenase)
- HK1 (hexokinase 1)
- SPTA1 (spectrin alpha, erythrocytic 1)
- MARCHF8 (membrane associated ring-CH-type finger 8)
- CCDC162P (coiled-coil domain containing 162, pseudogene)
- NOVA1 (NOVA alternative splicing regulator 1)
- SLC17A1 (solute carrier family 17 member 1)
- FNTB (farnesyltransferase, CAAX box, subunit beta)
- MAX (MYC associated transcriptional regulator X)
- OR9G1 (olfactory receptor family 9 subfamily G member 1)
- ZFPM2 (zinc finger protein, FOG family member 2)
- MID1 (midline 1)
- KCNH8 (potassium voltage-gated channel subfamily H member 8)
- CCDC102B (coiled-coil domain containing 102B)
- TENM1 (teneurin transmembrane protein 1)
- ROBO2 (roundabout guidance receptor 2)
- MEGF10 (multiple EGF like domains 10)
- STYXL2 (serine/threonine/tyrosine interacting like 2)
- TNRC6B (trinucleotide repeat containing adaptor 6B)
- SLC25A37 (solute carrier family 25 member 37)
- SLC39A11 (solute carrier family 39 member 11)
- NUDCD1 (NudC domain containing 1)
- ITGBL1 (integrin subunit beta like 1)
- FIG4 (FIG4 phosphoinositide 5-phosphatase)
- WWTR1 (WW domain containing transcription regulator 1)
- CHAF1A (chromatin assembly factor 1 subunit A)
- CTNNA3 (catenin alpha 3)
- ODF1 (outer dense fiber of sperm tails 1)
- PLXNC1 (plexin C1)
- GALNT13 (polypeptide N-acetylgalactosaminyltransferase 13)
- NOX3 (NADPH oxidase 3)
- SYNE1 (spectrin repeat containing nuclear envelope protein 1)
- KCMF1 (potassium channel modulatory factor 1)
- PUS7 (pseudouridine synthase 7)
- HHAT (hedgehog acyltransferase)
- KCNJ6 (potassium inwardly rectifying channel subfamily J member 6)
- FNBP1L (formin binding protein 1 like)
- HNF1B (HNF1 homeobox B)
- PTPRQ (protein tyrosine phosphatase receptor type Q)
